Organism: Homo sapiens
Source: CellMarker 2.0 (part 3 of 9)
Tissue: Fetal kidney
Condition: normal

Marker genes, continued:
- DENND4C: single-cell sequencing (PMID 30093597)
- DENND6A: single-cell sequencing (PMID 30093597)
- DENR: single-cell sequencing (PMID 30093597)
- DERA: single-cell sequencing (PMID 30093597)
- DERL1: single-cell sequencing (PMID 30093597)
- DERL2: single-cell sequencing (PMID 30093597)
- DESI2: single-cell sequencing (PMID 30093597)
- DGCR6L: single-cell sequencing (PMID 30093597)
- DGKA: single-cell sequencing (PMID 30093597)
- DGKD: single-cell sequencing (PMID 30093597)
- DGKQ (diacylglycerol kinase theta): single-cell sequencing (PMID 30093597)
- DGKZ: single-cell sequencing (PMID 30093597)
- DGUOK: single-cell sequencing (PMID 30093597)
- DHCR7-DT: single-cell sequencing (PMID 30093597)
- DHFR: single-cell sequencing (PMID 30093597)
- DHPS: single-cell sequencing (PMID 30093597)
- DHRS3: single-cell sequencing (PMID 30093597)
- DHRS4-AS1: single-cell sequencing (PMID 30093597)
- DHRS7: single-cell sequencing (PMID 30093597)
- DHX36: single-cell sequencing (PMID 30093597)
- DHX38: single-cell sequencing (PMID 30093597)
- DHX40: single-cell sequencing (PMID 30093597)
- DHX9: single-cell sequencing (PMID 30093597)
- DIABLO: single-cell sequencing (PMID 30093597)
- DIAPH1: single-cell sequencing (PMID 30093597)
- DIDO1: single-cell sequencing (PMID 30093597)
- DIP2A: single-cell sequencing (PMID 30093597)
- DIS3: single-cell sequencing (PMID 30093597)
- DIS3L: single-cell sequencing (PMID 30093597)
- DISP2: single-cell sequencing (PMID 30093597)
- DKC1: single-cell sequencing (PMID 30093597)
- DLD: single-cell sequencing (PMID 30093597)
- DLG1: single-cell sequencing (PMID 30093597)
- DLG5: single-cell sequencing (PMID 30093597)
- DLGAP1-AS1: single-cell sequencing (PMID 30093597)
- DLGAP4: single-cell sequencing (PMID 30093597)
- DLL1: single-cell sequencing (PMID 30093597)
- DLX5: reported as SHFM1; single-cell sequencing (PMID 30093597)
- DMAC1: reported as TMEM261; single-cell sequencing (PMID 30093597)
- DMAC2: reported as ATP5SL; single-cell sequencing (PMID 30093597)
- DMAC2L: reported as ATP5S; single-cell sequencing (PMID 30093597)
- DMGDH: single-cell sequencing (PMID 30093597)
- DMTF1: single-cell sequencing (PMID 30093597)
- DNAAF10: reported as WDR92; single-cell sequencing (PMID 30093597)
- DNAJA1: single-cell sequencing (PMID 30093597)
- DNAJA2: single-cell sequencing (PMID 30093597)
- DNAJB1: single-cell sequencing (PMID 30093597)
- DNAJB11: single-cell sequencing (PMID 30093597)
- DNAJB12: single-cell sequencing (PMID 30093597)
- DNAJB14: single-cell sequencing (PMID 30093597)
- DNAJB2: single-cell sequencing (PMID 30093597)
- DNAJB6: single-cell sequencing (PMID 30093597)
- DNAJB9: single-cell sequencing (PMID 30093597)
- DNAJC1: single-cell sequencing (PMID 30093597)
- DNAJC11: single-cell sequencing (PMID 30093597)
- DNAJC15: single-cell sequencing (PMID 30093597)
- DNAJC17: single-cell sequencing (PMID 30093597)
- DNAJC19: single-cell sequencing (PMID 30093597)
- DNAJC2: single-cell sequencing (PMID 30093597)
- DNAJC21: single-cell sequencing (PMID 30093597)
- DNAJC3: single-cell sequencing (PMID 30093597)
- DNAJC4: single-cell sequencing (PMID 30093597)
- DNAJC7: single-cell sequencing (PMID 30093597)
- DNAJC8: single-cell sequencing (PMID 30093597)
- DNLZ: single-cell sequencing (PMID 30093597)
- DNM2: single-cell sequencing (PMID 30093597)
- DNMBP-AS1: single-cell sequencing (PMID 30093597)
- DNMT1: single-cell sequencing (PMID 30093597)
- DNMT3A: single-cell sequencing (PMID 30093597)
- DNPEP: single-cell sequencing (PMID 30093597)
- DNPH1: single-cell sequencing (PMID 30093597)
- DNTTIP2: single-cell sequencing (PMID 30093597)
- DOCK10: single-cell sequencing (PMID 30093597)
- DOCK11: single-cell sequencing (PMID 30093597)
- DOCK2: single-cell sequencing (PMID 30093597)
- DOCK8: single-cell sequencing (PMID 30093597)
- DOK2: single-cell sequencing (PMID 30093597)
- DOK4: single-cell sequencing (PMID 30093597)
- DOLPP1 (dolichyldiphosphatase 1): single-cell sequencing (PMID 30093597)
- DPF2: single-cell sequencing (PMID 30093597)
- DPH5: single-cell sequencing (PMID 30093597)
- DPM1: single-cell sequencing (PMID 30093597)
- DPM3: single-cell sequencing (PMID 30093597)
- DPP3 (dipeptidyl peptidase 3): single-cell sequencing (PMID 30093597)
- DPP4: single-cell sequencing (PMID 30093597)
- DPP7 (dipeptidyl peptidase 7): single-cell sequencing (PMID 30093597)
- DPP9: single-cell sequencing (PMID 30093597)
- DPY30: single-cell sequencing (PMID 30093597)
- DR1: single-cell sequencing (PMID 30093597)
- DRAP1: single-cell sequencing (PMID 30093597)
- DRAXIN: single-cell sequencing (PMID 30093597)
- DRG2: single-cell sequencing (PMID 30093597)
- DTD1 (D-aminoacyl-tRNA deacylase 1): single-cell sequencing (PMID 30093597)
- DTL: single-cell sequencing (PMID 30093597)
- DTNB: single-cell sequencing (PMID 30093597)
- DTNBP1: single-cell sequencing (PMID 30093597)
- DTX3: single-cell sequencing (PMID 30093597)
- DTYMK: single-cell sequencing (PMID 30093597)
- DUSP1: single-cell sequencing (PMID 30093597)
- DUSP10: single-cell sequencing (PMID 30093597)
- DUSP11: single-cell sequencing (PMID 30093597)
- DUSP16: single-cell sequencing (PMID 30093597)
- DUSP18: single-cell sequencing (PMID 30093597)
- DUSP2: single-cell sequencing (PMID 30093597)
- DUSP4: single-cell sequencing (PMID 30093597)
- DUSP5: single-cell sequencing (PMID 30093597)
- DUSP8: single-cell sequencing (PMID 30093597)
- DVL2 (dishevelled segment polarity protein 2): single-cell sequencing (PMID 30093597)
- DYNC1H1: single-cell sequencing (PMID 30093597)
- DYNC1I2 (dynein cytoplasmic 1 intermediate chain 2): single-cell sequencing (PMID 30093597)
- DYNLL1: single-cell sequencing (PMID 30093597)
- DYNLRB1 (dynein light chain roadblock-type 1): single-cell sequencing (PMID 30093597)
- DYNLT1: single-cell sequencing (PMID 30093597)
- DYNLT2B: reported as TCTEX1D2; single-cell sequencing (PMID 30093597)
- DZIP3: single-cell sequencing (PMID 30093597)
- E2F3: single-cell sequencing (PMID 30093597)
- E2F4: single-cell sequencing (PMID 30093597)
- EAPP: single-cell sequencing (PMID 30093597)
- EBLN2: single-cell sequencing (PMID 30093597)
- EBLN3P: reported as EBLN3; single-cell sequencing (PMID 30093597)
- EBP: single-cell sequencing (PMID 30093597)
- EBPL: single-cell sequencing (PMID 30093597)
- ECD: single-cell sequencing (PMID 30093597)
- ECH1: single-cell sequencing (PMID 30093597)
- ECHDC2: single-cell sequencing (PMID 30093597)
- ECHS1: single-cell sequencing (PMID 30093597)
- ECI2: single-cell sequencing (PMID 30093597)
- ECPAS: reported as KIAA0368; single-cell sequencing (PMID 30093597)
- EDF1: single-cell sequencing (PMID 30093597)
- EEF1B2: single-cell sequencing (PMID 30093597)
- EEF1D: single-cell sequencing (PMID 30093597)
- EEF1G: single-cell sequencing (PMID 30093597)
- EEF2: single-cell sequencing (PMID 30093597)
- EEF2KMT: single-cell sequencing (PMID 30093597)
- EEFSEC: single-cell sequencing (PMID 30093597)
- EEIG1: single-cell sequencing (PMID 30093597)
- EFCAB14: single-cell sequencing (PMID 30093597)
- EFHD2 (EF-hand domain family member D2): single-cell sequencing (PMID 30093597)
- EFR3A: single-cell sequencing (PMID 30093597)
- EFTUD2: single-cell sequencing (PMID 30093597)
- EHD1: single-cell sequencing (PMID 30093597)
- EHMT1: single-cell sequencing (PMID 30093597)
- EI24: single-cell sequencing (PMID 30093597)
- EID1: single-cell sequencing (PMID 30093597)
- EIF1: single-cell sequencing (PMID 30093597)
- EIF1AX: single-cell sequencing (PMID 30093597)
- EIF1AY (eukaryotic translation initiation factor 1A Y-linked): single-cell sequencing (PMID 30093597)
- EIF1B: single-cell sequencing (PMID 30093597)
- EIF2A: single-cell sequencing (PMID 30093597)
- EIF2AK1: single-cell sequencing (PMID 30093597)
- EIF2AK2: single-cell sequencing (PMID 30093597)
- EIF2B1: single-cell sequencing (PMID 30093597)
- EIF2B4: single-cell sequencing (PMID 30093597)
- EIF2B5: single-cell sequencing (PMID 30093597)
- EIF2D: single-cell sequencing (PMID 30093597)
- EIF2S1: single-cell sequencing (PMID 30093597)
- EIF2S2: single-cell sequencing (PMID 30093597)
- EIF2S3: single-cell sequencing (PMID 30093597)
- EIF3A: single-cell sequencing (PMID 30093597)
- EIF3B: single-cell sequencing (PMID 30093597)
- EIF3D: single-cell sequencing (PMID 30093597)
- EIF3E: single-cell sequencing (PMID 30093597)
- EIF3F: single-cell sequencing (PMID 30093597)
- EIF3G: single-cell sequencing (PMID 30093597)
- EIF3H (eukaryotic translation initiation factor 3 subunit H): single-cell sequencing (PMID 30093597)
- EIF3I: single-cell sequencing (PMID 30093597)
- EIF3J: single-cell sequencing (PMID 30093597)
- EIF3K: single-cell sequencing (PMID 30093597)
- EIF3L: single-cell sequencing (PMID 30093597)
- EIF3M: single-cell sequencing (PMID 30093597)
- EIF4A1: single-cell sequencing (PMID 30093597)
- EIF4A2: single-cell sequencing (PMID 30093597)
- EIF4A3: single-cell sequencing (PMID 30093597)
- EIF4B: single-cell sequencing (PMID 30093597)
- EIF4E2: single-cell sequencing (PMID 30093597)
- EIF4EBP2: single-cell sequencing (PMID 30093597)
- EIF4G1: single-cell sequencing (PMID 30093597)
- EIF4G2: single-cell sequencing (PMID 30093597)
- EIF4H: single-cell sequencing (PMID 30093597)
- EIF5: single-cell sequencing (PMID 30093597)
- EIF5A: single-cell sequencing (PMID 30093597)
- EIF5A2: single-cell sequencing (PMID 30093597)
- EIF5AL1: single-cell sequencing (PMID 30093597)
- EIF5B: single-cell sequencing (PMID 30093597)
- EIF6: single-cell sequencing (PMID 30093597)
- EIPR1: reported as TSSC1; single-cell sequencing (PMID 30093597)
- ELAC2: single-cell sequencing (PMID 30093597)
- ELAVL1: single-cell sequencing (PMID 30093597)
- ELF1: single-cell sequencing (PMID 30093597)
- ELF2: single-cell sequencing (PMID 30093597)
- ELK4: single-cell sequencing (PMID 30093597)
- ELL2: single-cell sequencing (PMID 30093597)
- ELMO1 (engulfment and cell motility 1): single-cell sequencing (PMID 30093597)
- ELMOD3: single-cell sequencing (PMID 30093597)
- ELOA: reported as TCEB3; single-cell sequencing (PMID 30093597)
- ELOB: reported as TCEB2; single-cell sequencing (PMID 30093597)
- ELOC: reported as TCEB1; single-cell sequencing (PMID 30093597)
- ELOVL1: single-cell sequencing (PMID 30093597)
- ELOVL5: single-cell sequencing (PMID 30093597)
- ELOVL6: single-cell sequencing (PMID 30093597)
- ELP2: single-cell sequencing (PMID 30093597)
- ELP5: single-cell sequencing (PMID 30093597)
- ELP6 (elongator acetyltransferase complex subunit 6): single-cell sequencing (PMID 30093597)
- EMB: single-cell sequencing (PMID 30093597)
- EMC10: single-cell sequencing (PMID 30093597)
- EMC3: single-cell sequencing (PMID 30093597)
- EMC4: single-cell sequencing (PMID 30093597)
- EMC6: single-cell sequencing (PMID 30093597)
- EMC7: single-cell sequencing (PMID 30093597)
- EMC8: single-cell sequencing (PMID 30093597)
- EMD: single-cell sequencing (PMID 30093597)
- EMG1: single-cell sequencing (PMID 30093597)
- EML2: single-cell sequencing (PMID 30093597)
- EML3: single-cell sequencing (PMID 30093597)
- EML4: single-cell sequencing (PMID 30093597)
- EMP3: single-cell sequencing (PMID 30093597)
- ENC1: single-cell sequencing (PMID 30093597)
- ENO1: single-cell sequencing (PMID 30093597)
- ENOPH1: single-cell sequencing (PMID 30093597)
- ENOSF1: single-cell sequencing (PMID 30093597)
- ENPP1: single-cell sequencing (PMID 30093597)
- ENSA: single-cell sequencing (PMID 30093597)
- ENY2: single-cell sequencing (PMID 30093597)
- EOMES: single-cell sequencing (PMID 30093597)
- EPB41: single-cell sequencing (PMID 30093597)
- EPB41L4A-AS1 (EPB41L4A antisense RNA 1): single-cell sequencing (PMID 30093597)
- EPC1: single-cell sequencing (PMID 30093597)
- EPC2: single-cell sequencing (PMID 30093597)
- EPG5: single-cell sequencing (PMID 30093597)
- EPHA4: single-cell sequencing (PMID 30093597)
- EPM2AIP1 (EPM2A interacting protein 1): single-cell sequencing (PMID 30093597)
- EPRS1: reported as EPRS, QARS; single-cell sequencing (PMID 30093597)
- EPS15: single-cell sequencing (PMID 30093597)
- EPS15L1: single-cell sequencing (PMID 30093597)
- ERAP1: single-cell sequencing (PMID 30093597)
- ERAP2: single-cell sequencing (PMID 30093597)
- ERBIN (erbb2 interacting protein): reported as ERBB2IP; single-cell sequencing (PMID 30093597)
- ERCC1: single-cell sequencing (PMID 30093597)
- ERCC3 (ERCC excision repair 3, TFIIH core complex helicase subunit): single-cell sequencing (PMID 30093597)
- ERCC5 (ERCC excision repair 5, endonuclease): single-cell sequencing (PMID 30093597)
- ERFE: reported as FAM132B; single-cell sequencing (PMID 30093597)
- ERG28: reported as C14orf1; single-cell sequencing (PMID 30093597)
- ERGIC1: single-cell sequencing (PMID 30093597)
- ERGIC2 (ERGIC and golgi 2): single-cell sequencing (PMID 30093597)
- ERGIC3: reported as C2orf47; single-cell sequencing (PMID 30093597)
- ERH: single-cell sequencing (PMID 30093597)
- ERI3: single-cell sequencing (PMID 30093597)
- ERICH1: single-cell sequencing (PMID 30093597)
- ERICH6-AS1: single-cell sequencing (PMID 30093597)
- ERLEC1: single-cell sequencing (PMID 30093597)
- ERMP1: single-cell sequencing (PMID 30093597)
- ERN1: single-cell sequencing (PMID 30093597)
- ERO1B: single-cell sequencing (PMID 30093597)
- ERP29: single-cell sequencing (PMID 30093597)
- ERP44: single-cell sequencing (PMID 30093597)
- ERVK3-1: single-cell sequencing (PMID 30093597)
- ESCO1: single-cell sequencing (PMID 30093597)
- ESD: single-cell sequencing (PMID 30093597)
- ESYT1: single-cell sequencing (PMID 30093597)
- ETF1: single-cell sequencing (PMID 30093597)
- ETFA: single-cell sequencing (PMID 30093597)
- ETFB: single-cell sequencing (PMID 30093597)
- ETFDH (electron transfer flavoprotein dehydrogenase): single-cell sequencing (PMID 30093597)
- ETHE1: single-cell sequencing (PMID 30093597)
- ETNK1: single-cell sequencing (PMID 30093597)
- ETS1: single-cell sequencing (PMID 30093597)
- ETV3: single-cell sequencing (PMID 30093597)
- EVI2A: single-cell sequencing (PMID 30093597)
- EVL: single-cell sequencing (PMID 30093597)
- EWSR1: single-cell sequencing (PMID 30093597)
- EXOC1: single-cell sequencing (PMID 30093597)
- EXOC2: single-cell sequencing (PMID 30093597)
- EXOC4: single-cell sequencing (PMID 30093597)
- EXOC7 (exocyst complex component 7): single-cell sequencing (PMID 30093597)
- EXOG: single-cell sequencing (PMID 30093597)
- EXOSC1: single-cell sequencing (PMID 30093597)
- EXOSC10: single-cell sequencing (PMID 30093597)
- EXOSC2: single-cell sequencing (PMID 30093597)
- EXOSC3: single-cell sequencing (PMID 30093597)
- EXOSC5: single-cell sequencing (PMID 30093597)
- EXOSC6: single-cell sequencing (PMID 30093597)
- EXOSC7: single-cell sequencing (PMID 30093597)
- EXOSC8: single-cell sequencing (PMID 30093597)
- EXT1: single-cell sequencing (PMID 30093597)
- EYS (EGF-like photoreceptor maintenance factor): single-cell sequencing (PMID 30093597)
- EZH2: single-cell sequencing (PMID 30093597)
- EZR: single-cell sequencing (PMID 30093597)
- FAAP20: single-cell sequencing (PMID 30093597)
- FABP5: single-cell sequencing (PMID 30093597)
- FAHD2A: single-cell sequencing (PMID 30093597)
- FAHD2B: single-cell sequencing (PMID 30093597)
- FAIM (Fas apoptotic inhibitory molecule): single-cell sequencing (PMID 30093597)
- FAM107B: single-cell sequencing (PMID 30093597)
- FAM110A: single-cell sequencing (PMID 30093597)
- FAM111A: single-cell sequencing (PMID 30093597)
- FAM114A2: single-cell sequencing (PMID 30093597)
- FAM117A: single-cell sequencing (PMID 30093597)
- FAM120AOS: single-cell sequencing (PMID 30093597)
- FAM133B: single-cell sequencing (PMID 30093597)
- FAM162A: single-cell sequencing (PMID 30093597)
- FAM167A: single-cell sequencing (PMID 30093597)
- FAM168B: single-cell sequencing (PMID 30093597)
- FAM169A: single-cell sequencing (PMID 30093597)
- FAM177A1: single-cell sequencing (PMID 30093597)
- FAM184A: single-cell sequencing (PMID 30093597)
- FAM204A: single-cell sequencing (PMID 30093597)
- FAM20B: single-cell sequencing (PMID 30093597)
- FAM222A: single-cell sequencing (PMID 30093597)
- FAM231D: single-cell sequencing (PMID 30093597)
- FAM32A: single-cell sequencing (PMID 30093597)
- FAM3C (FAM3 metabolism regulating signaling molecule C): single-cell sequencing (PMID 30093597)
- FAM43A: single-cell sequencing (PMID 30093597)
- FAM50A: single-cell sequencing (PMID 30093597)
- FAM53C (family with sequence similarity 53 member C): single-cell sequencing (PMID 30093597)
- FAM76B: single-cell sequencing (PMID 30093597)
- FAM89B: single-cell sequencing (PMID 30093597)
- FAM8A1: single-cell sequencing (PMID 30093597)
- FANCL: single-cell sequencing (PMID 30093597)
- FARS2: single-cell sequencing (PMID 30093597)
- FAS: single-cell sequencing (PMID 30093597)
- FASLG: single-cell sequencing (PMID 30093597)
- FASTK: single-cell sequencing (PMID 30093597)
- FASTKD2: single-cell sequencing (PMID 30093597)
- FAU: single-cell sequencing (PMID 30093597)
- FBL: single-cell sequencing (PMID 30093597)
- FBLN1: single-cell sequencing (PMID 30093597)
- FBRS: single-cell sequencing (PMID 30093597)
- FBXL3 (F-box and leucine rich repeat protein 3): single-cell sequencing (PMID 30093597)
- FBXO21: single-cell sequencing (PMID 30093597)
- FBXO22 (F-box protein 22): single-cell sequencing (PMID 30093597)
- FBXO25: single-cell sequencing (PMID 30093597)
- FBXO3: single-cell sequencing (PMID 30093597)
- FBXO33: single-cell sequencing (PMID 30093597)
- FBXO34: single-cell sequencing (PMID 30093597)
- FBXO4: single-cell sequencing (PMID 30093597)
- FBXO44: single-cell sequencing (PMID 30093597)
- FBXO6: single-cell sequencing (PMID 30093597)
- FBXO7: single-cell sequencing (PMID 30093597)
- FBXO9 (F-box protein 9): single-cell sequencing (PMID 30093597)
- FBXW2: single-cell sequencing (PMID 30093597)
- FBXW5: single-cell sequencing (PMID 30093597)
- FBXW7: single-cell sequencing (PMID 30093597)
- FCER1G: single-cell sequencing (PMID 30093597)
- FCF1: single-cell sequencing (PMID 30093597)
- FCGR3A: experiment (PMID 30093597); single-cell sequencing (PMID 30093597)
- FCHO1: single-cell sequencing (PMID 30093597)
- FCMR (Fc mu receptor): single-cell sequencing (PMID 30093597)
- FCRL3: single-cell sequencing (PMID 30093597)
- FCRL6: single-cell sequencing (PMID 30093597)
- FDFT1: single-cell sequencing (PMID 30093597)
- FDPS: single-cell sequencing (PMID 30093597)
- FDX1: single-cell sequencing (PMID 30093597)
- FERMT3: single-cell sequencing (PMID 30093597)
- FGD3: single-cell sequencing (PMID 30093597)
- FGFBP2 (fibroblast growth factor binding protein 2): single-cell sequencing (PMID 30093597)
- FGFR1OP2: single-cell sequencing (PMID 30093597)
- FGR: single-cell sequencing (PMID 30093597)
- FH: single-cell sequencing (PMID 30093597)
- FHIT: single-cell sequencing (PMID 30093597)
- FHL3: single-cell sequencing (PMID 30093597)
- FIBP: single-cell sequencing (PMID 30093597)
- FIP1L1: single-cell sequencing (PMID 30093597)
- FIS1: single-cell sequencing (PMID 30093597)
- FKBP11: single-cell sequencing (PMID 30093597)
- FKBP1A: single-cell sequencing (PMID 30093597)
- FKBP2: single-cell sequencing (PMID 30093597)
- FKBP3: single-cell sequencing (PMID 30093597)
- FKBP8: single-cell sequencing (PMID 30093597)
- FKRP (fukutin related protein): single-cell sequencing (PMID 30093597)
- FLI1: single-cell sequencing (PMID 30093597)
- FLNA: single-cell sequencing (PMID 30093597)
- FLNB: single-cell sequencing (PMID 30093597)
- FLT3LG: single-cell sequencing (PMID 30093597)
- FMNL1: single-cell sequencing (PMID 30093597)
- FMNL1-DT (FMNL1 divergent transcript): single-cell sequencing (PMID 30093597)
- FNBP1: single-cell sequencing (PMID 30093597)
- FNBP4: single-cell sequencing (PMID 30093597)
- FNTA: single-cell sequencing (PMID 30093597)
- FOS: single-cell sequencing (PMID 30093597)
- FOSL2: single-cell sequencing (PMID 30093597)
- FOXN3: single-cell sequencing (PMID 30093597)
- FOXP1 (forkhead box P1): single-cell sequencing (PMID 30093597)
- FOXRED1: single-cell sequencing (PMID 30093597)
- FPGS: single-cell sequencing (PMID 30093597)
- FRG1: single-cell sequencing (PMID 30093597)
- FRMD8: single-cell sequencing (PMID 30093597)
- FRYL: single-cell sequencing (PMID 30093597)
- FSAF1: single-cell sequencing (PMID 30093597)
- FSD1: single-cell sequencing (PMID 30093597)
- FTH1: single-cell sequencing (PMID 30093597)
- FTL: single-cell sequencing (PMID 30093597)
- FTSJ3: single-cell sequencing (PMID 30093597)
- FUBP1 (far upstream element binding protein 1): single-cell sequencing (PMID 30093597)
- FUNDC2: single-cell sequencing (PMID 30093597)
- FURIN: single-cell sequencing (PMID 30093597)
- FUS (FUS DNA/RNA binding protein): single-cell sequencing (PMID 30093597)
- FUT8: single-cell sequencing (PMID 30093597)
- FXR1: single-cell sequencing (PMID 30093597)
- FXYD5 (FXYD domain containing ion transport regulator 5): single-cell sequencing (PMID 30093597)
- FYB1: reported as FYB; single-cell sequencing (PMID 30093597)
- FYN: single-cell sequencing (PMID 30093597)
- FYTTD1: single-cell sequencing (PMID 30093597)
- G3BP1: single-cell sequencing (PMID 30093597)
- G3BP2: single-cell sequencing (PMID 30093597)
- G6PD: single-cell sequencing (PMID 30093597)
- GABARAPL1 (GABA type A receptor associated protein like 1): single-cell sequencing (PMID 30093597)
- GABARAPL2: single-cell sequencing (PMID 30093597)
- GABPB1 (GA binding protein transcription factor subunit beta 1): single-cell sequencing (PMID 30093597)
- GABPB1-AS1: single-cell sequencing (PMID 30093597)
- GADD45B: single-cell sequencing (PMID 30093597)
- GADD45GIP1: single-cell sequencing (PMID 30093597)
- GAK: single-cell sequencing (PMID 30093597)
- GALC: single-cell sequencing (PMID 30093597)
- GALNT10: single-cell sequencing (PMID 30093597)
- GALNT11: single-cell sequencing (PMID 30093597)
- GALNT14: single-cell sequencing (PMID 30093597)
- GALNT3: single-cell sequencing (PMID 30093597)
- GALT: single-cell sequencing (PMID 30093597)
- GAN: single-cell sequencing (PMID 30093597)
- GAPDH (glyceraldehyde-3-phosphate dehydrogenase): single-cell sequencing (PMID 30093597)
- GARS1: reported as GARS; single-cell sequencing (PMID 30093597)
- GART: single-cell sequencing (PMID 30093597)
- GATA3: single-cell sequencing (PMID 30093597)
- GATAD2A: single-cell sequencing (PMID 30093597)
- GATC: single-cell sequencing (PMID 30093597)
- GATD3 (glutamine amidotransferase class 1 domain containing 3): reported as C21orf33; single-cell sequencing (PMID 30093597)
- GBP1: single-cell sequencing (PMID 30093597)
- GBP2: single-cell sequencing (PMID 30093597)
- GBP4: single-cell sequencing (PMID 30093597)
- GBP5: single-cell sequencing (PMID 30093597)
- GCC2 (GRIP and coiled-coil domain containing 2): single-cell sequencing (PMID 30093597)
- GCDH: single-cell sequencing (PMID 30093597)
- GCH1: single-cell sequencing (PMID 30093597)
- GCHFR (GTP cyclohydrolase I feedback regulator): single-cell sequencing (PMID 30093597)
- GDI1: single-cell sequencing (PMID 30093597)
- GDI2: single-cell sequencing (PMID 30093597)
- GET3: reported as ASNA1; single-cell sequencing (PMID 30093597)
- GFER: single-cell sequencing (PMID 30093597)
- GFI1: single-cell sequencing (PMID 30093597)
- GFM1: single-cell sequencing (PMID 30093597)
- GFOD1: single-cell sequencing (PMID 30093597)
- GFUS: reported as TSTA3; single-cell sequencing (PMID 30093597)
- GGA1: single-cell sequencing (PMID 30093597)
- GGA2: single-cell sequencing (PMID 30093597)
- GGNBP2: single-cell sequencing (PMID 30093597)
- GGPS1: single-cell sequencing (PMID 30093597)
- GGT1 (gamma-glutamyltransferase 1): single-cell sequencing (PMID 30093597)
- GHITM: single-cell sequencing (PMID 30093597)
- GID4: single-cell sequencing (PMID 30093597)
- GID8: single-cell sequencing (PMID 30093597)
- GIGYF2: single-cell sequencing (PMID 30093597)
- GIMAP1: single-cell sequencing (PMID 30093597)
- GIMAP2: single-cell sequencing (PMID 30093597)
- GIMAP4: single-cell sequencing (PMID 30093597)
- GIMAP7: single-cell sequencing (PMID 30093597)
- GINS4: single-cell sequencing (PMID 30093597)
- GJB6: single-cell sequencing (PMID 30093597)
- GK5: single-cell sequencing (PMID 30093597)
- GLCCI1: single-cell sequencing (PMID 30093597)
- GLG1: single-cell sequencing (PMID 30093597)
- GLI4: single-cell sequencing (PMID 30093597)
- GLIPR1: single-cell sequencing (PMID 30093597)
- GLIPR2: single-cell sequencing (PMID 30093597)
- GLMN: single-cell sequencing (PMID 30093597)
- GLOD4: single-cell sequencing (PMID 30093597)
- GLRX: single-cell sequencing (PMID 30093597)
- GLRX3 (glutaredoxin 3): single-cell sequencing (PMID 30093597)
- GLS: single-cell sequencing (PMID 30093597)
- GLT8D1: single-cell sequencing (PMID 30093597)
- GLTP (glycolipid transfer protein): single-cell sequencing (PMID 30093597)
- GLUD1: single-cell sequencing (PMID 30093597)
- GMCL1: single-cell sequencing (PMID 30093597)
- GMDS: single-cell sequencing (PMID 30093597)
- GMDS-DT (GMDS divergent transcript): reported as GMDS-AS1; single-cell sequencing (PMID 30093597)
- GMEB1: single-cell sequencing (PMID 30093597)
- GMFG: single-cell sequencing (PMID 30093597)
- GMPS: single-cell sequencing (PMID 30093597)
- GNAI2 (G protein subunit alpha i2): single-cell sequencing (PMID 30093597)
- GNAI3: single-cell sequencing (PMID 30093597)
- GNAL: single-cell sequencing (PMID 30093597)
- GNAS: single-cell sequencing (PMID 30093597)
- GNB2: single-cell sequencing (PMID 30093597)
- GNE: single-cell sequencing (PMID 30093597)
- GNG2: single-cell sequencing (PMID 30093597)
- GNG5: single-cell sequencing (PMID 30093597)
- GNGT2: single-cell sequencing (PMID 30093597)
- GNL1: single-cell sequencing (PMID 30093597)
- GNL2: single-cell sequencing (PMID 30093597)
- GNL3: single-cell sequencing (PMID 30093597)
- GNLY: single-cell sequencing (PMID 30093597)
- GNPDA2: single-cell sequencing (PMID 30093597)
- GNPNAT1: single-cell sequencing (PMID 30093597)
- GNPTAB: single-cell sequencing (PMID 30093597)
- GOLGA4: single-cell sequencing (PMID 30093597)
- GOLGA7: single-cell sequencing (PMID 30093597)
- GOLGA8B: single-cell sequencing (PMID 30093597)
- GOLGA8M: single-cell sequencing (PMID 30093597)
- GOLGA8R: single-cell sequencing (PMID 30093597)
- GOLGB1: single-cell sequencing (PMID 30093597)
- GOLM2: reported as CASC4; single-cell sequencing (PMID 30093597)
- GOLPH3: single-cell sequencing (PMID 30093597)
- GOLT1B: single-cell sequencing (PMID 30093597)
- GON4L: single-cell sequencing (PMID 30093597)
- GORASP2: single-cell sequencing (PMID 30093597)
- GOSR1: single-cell sequencing (PMID 30093597)
- GOT2: single-cell sequencing (PMID 30093597)
- GPAA1: single-cell sequencing (PMID 30093597)
- GPANK1: single-cell sequencing (PMID 30093597)
- GPATCH2L: single-cell sequencing (PMID 30093597)
- GPATCH8: single-cell sequencing (PMID 30093597)
- GPBP1: single-cell sequencing (PMID 30093597)
- GPBP1L1: single-cell sequencing (PMID 30093597)
- GPCPD1: single-cell sequencing (PMID 30093597)
- GPHN: single-cell sequencing (PMID 30093597)
- GPI: single-cell sequencing (PMID 30093597)
- GPKOW: single-cell sequencing (PMID 30093597)
- GPN1: single-cell sequencing (PMID 30093597)
- GPR108: single-cell sequencing (PMID 30093597)
- GPR132: single-cell sequencing (PMID 30093597)
- GPR171: single-cell sequencing (PMID 30093597)
- GPR18: single-cell sequencing (PMID 30093597)
- GPR35 (G protein-coupled receptor 35): single-cell sequencing (PMID 30093597)
- GPR55 (G protein-coupled receptor 55): single-cell sequencing (PMID 30093597)
- GPR65: single-cell sequencing (PMID 30093597)
- GPR68: single-cell sequencing (PMID 30093597)
- GPR82: single-cell sequencing (PMID 30093597)
- GPRIN3 (GPRIN family member 3): single-cell sequencing (PMID 30093597)
- GPS1: single-cell sequencing (PMID 30093597)
- GPS2: single-cell sequencing (PMID 30093597)
- GPSM3: single-cell sequencing (PMID 30093597)
- GPX4: single-cell sequencing (PMID 30093597)
- GRAMD1A: single-cell sequencing (PMID 30093597)
- GRAMD2B: reported as GRAMD3; single-cell sequencing (PMID 30093597)
- GRAP2: single-cell sequencing (PMID 30093597)
- GRIK4: single-cell sequencing (PMID 30093597)
- GRIPAP1: single-cell sequencing (PMID 30093597)
- GRK2: reported as ADRBK1; single-cell sequencing (PMID 30093597)
- GRK6 (G protein-coupled receptor kinase 6): single-cell sequencing (PMID 30093597)
- GRM2: single-cell sequencing (PMID 30093597)
- GRM6: single-cell sequencing (PMID 30093597)
- GRPEL1 (GrpE like 1, mitochondrial): single-cell sequencing (PMID 30093597)
- GRSF1: single-cell sequencing (PMID 30093597)
- GRWD1: single-cell sequencing (PMID 30093597)
- GSDMD (gasdermin D): single-cell sequencing (PMID 30093597)
- GSK3B: single-cell sequencing (PMID 30093597)
- GSN: single-cell sequencing (PMID 30093597)

Cell type: Natural killer T (NKT) cell, Fetal kidney
Cell Ontology: CL:0000623
Papers: Single-cell transcriptomes from human kidneys reveal the cellular identity of renal tumors. Science (New York, N.Y.) 2018 (PMID 30093597)
